Set: LXF289
Species: Homo sapiens
Database: Harmonizome dataset DepMap CRISPR Gene Dependency
Description: Lung Adenocarcinoma cell line (Cancer Dependency Map)
Link: https://depmap.org/portal/cell_line/ACH-000787
Set type: cell line
Association: gene-cell line associations by sensitivity of cell line to gene knockdown
Measurement: relative cell proliferation

Genes (290):
CTSS, LORICRIN, LCE3B, S100A3, MKRN2, EID3, RGS7BP, SEC23A, MTMR3, SPECC1, MLLT11, FLG, SEC31A, S100A5, CRYBA1, RORC, CISD1, SEMA6C, MYBL1, TMOD4, LMNB2, G3BP1, S100A2, OR6T1, BARX2,
EVPLL, TRAF6, ARHGAP10, ATRN, SERPINB6, OTUD7B, UBE2A, FNDC3B, DGKD, SV2A, GJA5, NCOR1, NUDT10, SUCO, CDH2, COL6A3, SEC11A, TAPT1, REXO1, FOXL2, CGN, OR6C68, QPCTL, ANP32E, MORC2,
KLHL9, PQBP1, C1orf54, CORO1C, CREB3L4, CNTROB, ARID4B, PEX10, PHACTR4, NFE2L2, CD52, RIIAD1, CCDC24, S100A14, MTX2, KIFC2, PEX26, PEX16, PRDM12, ANKRD34A, ALG6, TM2D1, GPC1, PPIAL4G, ZNF451,
SP3, RNH1, S100A1, GZF1, CHMP1A, S100A10, ANKS3, RAPGEF1, LRRC57, TMEM200B, GIGYF2, HAX1, DPM1, SEC24C, VEGFA, PLEKHA4, OR8B3, DGKQ, RAB22A, MYO9B, CELF3, COX8A, ITGA1, CFC1, KRTAP6-2,
HTR1A, GGN, B3GALT6, SEMA4F, INHBB, KRTAP4-9, MARF1, CA13, GPS2, S100A8, MYCL, LPAR1, CXCL6, OAZ3, EIF4E2, TDRKH, LMF1, NOSIP, SLC33A1, MAVS, FAAH, CA14, CD40, LCE6A, COMT,
MPDU1, CIART, ERCC4, UNC45A, ACOX1, TLCD3A, MAMSTR, SAMHD1, ABHD17A, ADPGK, OSBPL3, RMND5A, CDC25B, GGCX, PCM1, SLC7A4, PEX5, OR2F2, C2orf72, BSDC1, GLG1, ALG8, MINDY1, GJB2, PFDN4,
RNF39, PRKAR1A, THAP7, ARL11, BCL2L13, TEAD1, NRDC, AP1G1, MACF1, PEX6, MYO1E, FIBCD1, PHF20, WDR89, ALG12, ZFYVE9, KDSR, ZNF687, PPM1M, OR51V1, TLE3, ACOT2, FAM120A, C10orf105, ARMH1,
MPHOSPH8, CACNA2D2, ERCC6L, PMM2, SELENBP1, TNKS, C19orf67, CMIP, JUN, HTRA2, SACK1H, ABCD1, GTPBP2, ARVCF, PPTC7, OR5D18, ATOH8, TM2D2, KLHL12, LY6D, ESCO2, PPP1R15A, GNLY, OR10AD1, RELB,
IVL, NOL3, RAB13, ZNF777, LBX1, C1orf56, GATAD2B, ANKRA2, S100A11, XKR8, PTPRS, PTDSS1, RNF113B, RASL11A, TCHHL1, TNIP1, LCE3A, CIMIP2A, CENPP, ENSA, CD96, FKBP5, DDX17, NPR1, TWF1,
JTB, STK40, RETSAT, S100A6, LRRC43, LUC7L2, PDCL3, TSLIG3B, STAB2, NAA30, TUFT1, OXT, KRT83, OR5M10, UGT1A8, FZD3, OR2Z1, SUCLG1, REXO2, KRTAP5-5, TCTA, CCND3, PRKRIP1, C12orf75, DPM2,
ZEB1, NARS2, FZR1, SOS1, NMUR1, TMEM11, TRIO, OR2H1, ECM1, SPSB3, TRMT6, MARK2, PROC, ADAT2, ARMC5, BMP8A, GET4, KAT2B, CCDC9, COG2, DCP2, SESN2, PCYOX1, PRDX1, CSMD1,
RIMBP3, DDX1, FAM91A1, CNOT7, C2CD4D, IL17RA, OR1C1, OR8J3, ANXA9, MYL4, SCP2, SCNM1, LRFN1, TLX3, XKR3
